GO term: nuclear inclusion body
Species: Bos taurus
Database: Gene Ontology annotations
Description: An intranuclear focus at which aggregated proteins have been sequestered.
Identifier: GO:0042405
Parent terms: is a inclusion body; part of nucleus
Aspect: cellular component
Evidence codes: IEA electronic annotation; ISS sequence or structural similarity

Genes annotated directly (2):
- PABPN1 (poly(A) binding protein nuclear 1): located in, ISS; IEA
- RANBP2 (RAN binding protein 2): located in, IEA; ISS

Genes annotated directly: located in, IEA (8):
ATXN1, ATXN3, NBN, NUP153, NUP98, RAD18, SLF1, TPR
